# mir328

Organism: Homo sapiens
Source: Harmonizome dataset GeneRIF Biological Term Annotations
Set type: biological term
Association: gene-biological term associations from literature-supported statements describing functions of genes
Measurement: association by literature curation

microRNA 328. microRNAs (miRNAs) are short (20-24 nt) non-coding RNAs that are involved in post-transcriptional regulation of gene expression in multicellular organisms by affecting both the stability and translation of mRNAs. miRNAs are transcribed by RNA polymerase II as part of capped and polyadenylated primary transcripts (pri-miRNAs) that can be either protein-coding or non-coding. The primary transcript is cleaved by the Drosha ribonuclease III enzyme to produce an approximately 70-nt stem-loop precursor miRNA (pre-miRNA), which is further cleaved by the cytoplasmic Dicer ribonuclease to generate the mature miRNA and antisense miRNA star (miRNA*) products. The mature miRNA is incorporated into a RNA-induced silencing complex (RISC), which recognizes target mRNAs through imperfect base pairing with the miRNA and most commonly results in translational inhibition or destabilization of the target mRNA. The RefSeq represents the predicted microRNA stem-loop. [provided by RefSeq, Sep 2009] (NCBI Entrez Gene Database, 442901)

Genes (14):
BMI1, CD44, FOXO1, IL1RAP, MIR133A1, MIR133B, MIR197, MIR208A, MIR21, MIR212, MIR222, MIR328, PCBP2, PTPRJ
